Organism: Mus musculus
Source: MSigDB 2026.2.Mm, Mammalian Phenotype Ontology

Members (46):
Ank1, Bnip3l, Bpgm, Brd1, Cbfb, Cd59b, Chrna7, Chrnb2, Cpox, Dcc, Diaph3, Fancd2, Fbxo7, Fgfrl1, Hemgn, Ifng, Ikzf1, Irf2bp2, Kit, Klf1, Lcn2, Mcm3, Parp2, Pcbp2, Pdgfb,
Picalm, Pklr, Plek2, Polg, Prkab1, Pus1, Rasa3, Rnh1, Rplp1, Rps12, Samd9l, Slc48a1, Slc4a1, Spta1, Tdp2, Tmod3, Trpc2, Tsc22d3, Tspo2, Ttc7, Unc93b1

Gene set: MP_ABNORMAL_ERYTHROBLAST_MORPHOLOGY
any structural anomaly of the nucleated precursor of erythrocytes
Exact source: MP:0011176
